renal proximal tubule
Homo sapiens, TISSUES (Jensen lab), knowledge channel; confidence from 1 to 5

The convoluted portion of the vertebrate nephron that lies between Bowman's capsule and the loop of Henle and functions especially in the resorption of sugar, sodium and chloride ions, and water from the glomerular filtrate.

Identifier: BTO:0001498
Parent terms: part of renal tubule
Aspect: BrendaTissueOBO

Genes annotated directly: confidence 4, UniProtKB-RC (16):
- WDR77 (WD repeat domain 77)
- PLCD4 (phospholipase C delta 4)
- ARSL (arylsulfatase L)
- POP5 (POP5 ribonuclease P/MRP subunit)
- GAL3ST1 (galactose-3-O-sulfotransferase 1)
- METTL1 (methyltransferase 1, tRNA methylguanosine)
- REXO2 (RNA exonuclease 2)
- CRYZ (crystallin zeta)
- CHMP6 (charged multivesicular body protein 6)
- FOLR1 (folate receptor alpha)
- HIKESHI (heat shock protein nuclear import factor hikeshi)
- EFHB (EF-hand domain family member B)
- WDR83 (WD repeat domain 83)
- MR1 (major histocompatibility complex, class I-related)
- ENO1 (enolase 1)
- WARS2 (tryptophanyl tRNA synthetase 2, mitochondrial)
